Organism: Homo sapiens
Source: DISEASES (Jensen lab), knowledge channel; confidence from 1 to 5

Genes annotated directly (2):
- SAA1 (serum amyloid A1): confidence 3, AmyCo
- SAA2 (serum amyloid A2): confidence 3, AmyCo

Genes annotated directly: confidence 5, MedlinePlus (19):
PTPN2, MUC2, IL10RA, HLA-DRB1, IL10, IL12B, ABCB1, ATG16L1, NOD2, IL23R, STAT3, IRF5, LRRK2, IL10RB, JAK2, SLC22A5, SLC22A4, TYK2, IRGM

Term: ICD10:K52
